Hepatocytes
Mus musculus, PanglaoDB

Organ: Liver
Germ layer: Endoderm

Canonical markers (120):
- Tm7sf2 (transmembrane 7 superfamily member 2)
- Atic (5-aminoimidazole-4-carboxamide ribonucleotide formyltransferase/IMP cyclohydrolase)
- Cyp1a2 (cytochrome P450, family 1, subfamily a, polypeptide 2)
- Sat2 (spermidine/spermine N1-acetyl transferase 2)
- Mcc (mutated in colorectal cancers)
- Aqp9 (aquaporin 9)
- G6pc1 (glucose-6-phosphatase catalytic subunit 1)
- Foxa3 (forkhead box A3)
- Rcan1 (regulator of calcineurin 1)
- Acly (ATP citrate lyase)
- Epb41l4b (erythrocyte membrane protein band 4.1 like 4b)
- Slc10a1 (solute carrier family 10 (sodium/bile acid cotransporter family), member 1)
- Gck (glucokinase)
- Msmo1 (methylsterol monoxygenase 1)
- Sptbn1 (spectrin beta, non-erythrocytic 1)
- Cyp7a1 (cytochrome P450, family 7, subfamily a, polypeptide 1)
- Prrg4 (proline rich Gla (G-carboxyglutamic acid) 4 (transmembrane))
- Pon3 (paraoxonase 3)
- Tm4sf5 (transmembrane 4 superfamily member 5)
- Slpi (secretory leukocyte peptidase inhibitor)
- Ociad1 (OCIA domain containing 1)
- Ttr (transthyretin)
- Grb14 (growth factor receptor bound protein 14)
- Hmgcs1 (3-hydroxy-3-methylglutaryl-Coenzyme A synthase 1)
- Gsta2 (glutathione S-transferase, alpha 2 (Yc2))
- Acat2 (acetyl-Coenzyme A acetyltransferase 2)
- Gjb2 (gap junction protein, beta 2)
- Atp7b (ATPase, copper transporting, beta polypeptide)
- Wtap (WT1 associating protein)
- Glul (glutamate-ammonia ligase)
- Hal (histidine ammonia lyase)
- Golt1a (golgi transport 1A)
- Fgl1 (fibrinogen-like protein 1)
- Plin1 (perilipin 1)
- Cyp2e1 (cytochrome P450, family 2, subfamily e, polypeptide 1)
- Apob (apolipoprotein B)
- Masp2 (MBL associated serine protease 2)
- Apoa1 (apolipoprotein A-I)
- Gc (vitamin D binding protein)
- Fgfr4 (fibroblast growth factor receptor 4)
- Saa4 (serum amyloid A 4)
- Hsd11b1 (hydroxysteroid 11-beta dehydrogenase 1)
- Rpp25l (ribonuclease P/MRP 25 subunit-like)
- Otc (ornithine transcarbamylase)
- Arg1 (arginase, liver)
- Cyp2f2 (cytochrome P450, family 2, subfamily f, polypeptide 2)
- Ar (androgen receptor)
- Vdr (vitamin D (1,25-dihydroxyvitamin D3) receptor)
- Tmem97 (transmembrane protein 97)
- Zhx2 (zinc fingers and homeoboxes 2)
- Mup3 (major urinary protein 3)
- Bche (butyrylcholinesterase)
- Sdc2 (syndecan 2)
- Nos2 (nitric oxide synthase 2, inducible)
- Apom (apolipoprotein M)
- Pck1 (phosphoenolpyruvate carboxykinase 1, cytosolic)
- C4b (complement C4B)
- Serpina1c (serine (or cysteine) peptidase inhibitor, clade A, member 1C)
- Eid2 (EP300 interacting inhibitor of differentiation 2)
- Asl (argininosuccinate lyase)
- Lepr (leptin receptor)
- Prox1 (prospero homeobox 1)
- Slbp (stem-loop binding protein)
- Sec16b (SEC16 homolog B, endoplasmic reticulum export factor)
- Bnip3 (BCL2/adenovirus E1B interacting protein 3)
- Ang (angiogenin, ribonuclease, RNase A family, 5)
- Hnf4a (hepatic nuclear factor 4, alpha)
- Aqp3 (aquaporin 3)
- Ugt1a1 (UDP glucuronosyltransferase 1 family, polypeptide A1)
- G0s2 (G0/G1 switch gene 2)
- Gpc3 (glypican 3)
- Alb (albumin)
- Apoa5 (apolipoprotein A-V)
- Slc2a2 (solute carrier family 2 (facilitated glucose transporter), member 2)
- Cp (ceruloplasmin)
- Foxa1 (forkhead box A1)
- Wt1 (WT1 transcription factor)
- Cdh1 (cadherin 1)
- Mrps18c (mitochondrial ribosomal protein S18C)
- Entpd5 (ectonucleoside triphosphate diphosphohydrolase 5)
- Asgr1 (asialoglycoprotein receptor 1)
- Pah (phenylalanine hydroxylase)
- Samd5 (sterile alpha motif domain containing 5)
- Cyp1a1 (cytochrome P450, family 1, subfamily a, polypeptide 1)
- Cps1 (carbamoyl-phosphate synthetase 1)
- Rhob (ras homolog family member B)
- Ctnnb1 (catenin beta 1)
- Rnd3 (Rho family GTPase 3)
- Ass1 (argininosuccinate synthetase 1)
- Acss2 (acyl-CoA synthetase short-chain family member 2)
- Abcd3 (ATP-binding cassette, sub-family D member 3)
- Ttc36 (tetratricopeptide repeat domain 36)
- Nnt (nicotinamide nucleotide transhydrogenase)
- Afp (alpha fetoprotein)
- Apoc3 (apolipoprotein C-III)
- Ambp (alpha 1 microglobulin/bikunin precursor)
- Tfr2 (transferrin receptor 2)
- Tat (tyrosine aminotransferase)
- Serpinh1 (serine (or cysteine) peptidase inhibitor, clade H, member 1)
- Sult1a1 (sulfotransferase family 1A, phenol-preferring, member 1)
- Fst (follistatin)
- Lipc (lipase C, hepatic type)
- Apoa2 (apolipoprotein A-II)
- Ghr (growth hormone receptor)
- Tkfc (triokinase, FMN cyclase)
- Acadm (acyl-Coenzyme A dehydrogenase, medium chain)
- Aldh6a1 (aldehyde dehydrogenase family 6, subfamily A1)
- Phlda1 (pleckstrin homology like domain, family A, member 1)
- Foxa2 (forkhead box A2)
- Apoh (apolipoprotein H)
- Tm4sf4 (transmembrane 4 superfamily member 4)
- Hamp (hepcidin antimicrobial peptide)
- Lrp5 (low density lipoprotein receptor-related protein 5)
- Gulo (gulonolactone (L-) oxidase)
- Crp (C-reactive protein, pentraxin-related)
- Orm1 (orosomucoid 1)
- Gpat4 (glycerol-3-phosphate acyltransferase 4)
- Ahr (aryl-hydrocarbon receptor)
- Ucp2 (uncoupling protein 2 (mitochondrial, proton carrier))
- Kif13b (kinesin family member 13B)

Other markers (18):
A1cf Abcc3 Anxa13 Azgp1 Cebpa Defb1 Eppk1 Fcna Fga Fgb Fgg Fosl1 Gls2 Hhex Nr1i3 Plscr1 Serpina6 Sfrp5
